# MHC class II biosynthetic process

Organism: Rattus norvegicus
Source: Gene Ontology annotations
Aspect: biological process
Evidence codes: ISO sequence orthology

The chemical reactions and pathways resulting in the formation of major histocompatibility protein class II.

Genes annotated directly (1):
- Slc11a1 (solute carrier family 11 member 1): acts upstream of or within, ISO

Identifier: GO:0045342
Synonyms: major histocompatibility complex class II biosynthesis; major histocompatibility complex class II biosynthetic process; MHC class II anabolism; MHC class II biosynthesis; MHC class II formation; MHC class II synthesis
Parent terms: is a macromolecule biosynthetic process
